Structure: ABprpaapa
Species: Caenorhabditis elegans
Database: WormBase anatomy annotations
Description: embryonic cell
Identifier: WBbt:0006047
Parent terms: is a embryonic cell

Genes expressed here (6):
- egl-18 (Putative transcription factor egl-18): WBPaper00004833
- elt-6 (Transcription factor elt-6): WBPaper00040986; WBPaper00004833
- hcp-3 (Histone H3-like centromeric protein hcp-3): uncertain, WBPaper00005281
- hlh-2 (Helix-loop-helix protein hlh-2): WBPaper00002826
- pes-1 (Forkhead box protein pes-1): WBPaper00001926
- ten-1 (EGF-like domain-containing protein;Teneurin-1;Tox-GHH domain-containing protein): WBPaper00025239

Genes expressed here: WBPaper00040986 (28):
C25D7.10, cdc-5L, ceh-21, ceh-36, ceh-41, ceh-43, cep-1, cnd-1, dhhc-10, die-1, dpl-1, eef-1A.1, egl-27, F21D5.9, glp-1, hlh-3, lin-26, madf-10, myrf-2, pbrm-1, pha-4, R144.3, saeg-2, sdz-38, sma-9,
sup-37, swsn-7, zip-8
